Organism: Homo sapiens
Source: ChEA3 tissue library, urinary
Content: genes co-expressed with the factor in samples of this tissue

Co-expressed genes (300):
ZNF91, ZNF83, ZNF440, REL, ZNF439, ZNF808, ZNF321P, SDR42E1, ZNF493, ZNF350, ZNF626, RP11-255H23.2, ZNF160, ZNF846, DGKH, TBX3, NF1, SPG11, FSIP2, ARID1B, ZNF561, RP11-420A21.1, OMG, BNIP3P26, ZNF320,
ZNF33BP1, ZNF562, ACTR3C, ZNF552, CCSER1, ZNF836, FNTA, TIGD1, SLC68A2P, ARFGEF3, PSMD10P1, ZNF75BP, ZNF577, ACP6, RP11-22B10.3, TET2, SPDYE16, B4GALNT2, SIDT1, CYP19A1, CRIPTOP5, ST3GAL5, CMYA5, FRY, APOL4,
RP1-315G1.1, RP1-95L4.2, CENPUP2, KARS1P1, HLA-DQA1, ZNF611, WASH5P, ZNF841, POU5F2, MARK3P1, DDX3P1, ANKMY1, BNIP3P8, AC091492.2, ZNF587B, CYP3A5, NFAT5, ZNF432, IKZF2, SZT2, BNIP3P25, SMG1, RP11-351O1.3, FRK, KRTAP5-7,
ZNF33B, ZNF33A, SGPL1, RP11-507K12.1, VPS13C, CYP4Z2P, MTCYBP23, LONP2, ZNF292, POLR2J2, RP5-1049G16.4, RP11-995C19.2, PGAP1, RABGAP1L, AAK1, ZNF708, TSHZ2, ADGB, AGO4, PPP1R11P2, BNIP3P39, ADAM32, SERINC5, TPM3P9, NPAP1,
ENTPD3, ACOXL, FRG1KP, BRWD1P3, NDUFS5P1, HECTD2, USP34, COX6CP14, TRAK1, DMP1, TMEM154, GCNT4, AP000769.1, NPEPPS, BNIP3P10, ZNF662, RP11-332O19.2, RP11-829H16.5, RP11-631M21.7, ZNF880, ARHGAP32, PBX1, ZNF586, RPL37P1, ZNF600,
FER1L4, INPP4B, TRIM4, ZNF175, SPDYE10, TANC2, TMC7, DDHD1, BAZ2B, ADAM10, INTU, ERVW-1, SORL1, OR7A19P, USP31, MAST4, IPO5P1, RP11-124L9.2, AC009310.1, ZNF799, ZNF280D, ZMYM2, GSTO2, BMP2KL, CTD-2062A1.2,
RP11-351O1.4, ZNF671, RPL9P30, POC1B, ZNF814, RP11-798G7.4, PPFIBP2, KRR1P1, AC002429.4, ATP8B1, CHD9, DSPP, DHRS2, RP11-1023L17.1, ZNF776, CDC42EP3P1, ZNF700, SCAF11, CTNND1, MCTP2, LPP, RP11-162G10.1, LCOR, RP11-453N18.1, DENND2D,
GAPDHP42, SPDYE8, DDX18P5, ZNF615, KRTAP5-9, AC008746.5, AC009060.1, ZNF480, AC074141.3, RAB11FIP1P1, ANKRD50, LNPEP, VPS13B, GTF2I, AC006461.2, MTND5P32, BLTP1, ZNF610, NADSYN1, PFN1P2, JMJD7-PLA2G4B, BNIP3P24, MAML3, MINDY2, SLITRK6,
STK32A, SMG1P1, ZKSCAN1, ATOSA, PDE10A, UGT1A13P, ZNF69, SOS1, ELK4, MAPK10, TMEM63A, ZNF43, RNF213, ZDHHC20, SLX4IP, KYNU, KMT2C, RP11-556O9.4, ZNF737, TRIM66, GSDMB, AC013410.1, CTD-2331H12.5, GS1-165B14.2, HSD17B2,
RPS27P1, RP11-74D7.1, ZNF736, DLEU1, FAM111A, MSI2, DDI2, RP11-393I2.2, POF1B, PLEKHH1, SH3TC2, RP11-108A14.2, RP11-123C21.3, BRAF, NXNL2, TFPI, TRIM38, DDX3P2, RP11-274B21.1, CACNA1D, NOPCHAP1, NIPAL2, OXR1, RP11-269G24.8, LIMD1,
ASH1L, BTBD16, ARID2, ZNF37A, BNIP3P16, SPIN2A, SPINK14, CFLAR, EFCAB3, BLCAP, NAIP, ZNF211, TRIM13, SHISA9, RP11-124L9.1, ARAP2, VPS13D, MRPS21P9, NPIPB4, AVL9, NPAS2, RP11-8L18.3, MRTFB, ZNF433, RP11-255H23.5,
RNASEL, ZNF44, DIP2C-AS1, TRERF1, KB-1562D12.3, CYB5R2, CFAP44, TMEM181, MR1, ZNF655, SPATA31G1, RP1-168P16.3, BTF3L4P1, BCAS1, RP11-712L6.8, ATP9B, ZNF486, GDAP2, ZNF682, ZNF264, ALPK1, AC005154.8, MLH3, AHSA2P, CROT

Transcription factor: ZNF528 (zinc finger protein 528)
